ZNF697 (zinc finger protein 697)
Homo sapiens, ChEA3 tissue library, brain

Content: genes co-expressed with the factor in samples of this tissue

Co-expressed genes (300):
KIF21B, DPYSL3, PTPRS, GNG2, TRIO, CEP170, EIF4G2, DYNC1H1, MAPK8, GSK3B, KIDINS220, CRMP1, CELSR3, INA, NCAM1, ASNSP6, XPR1, NPEPPS, TANC2, UBR4, HERC1, XKR4, TUBB3, GLRA2, MARCHF4,
CHD3, IGSF3, WDFY3, EFNA2, LDB1, PLXNA1, SCN3A, GPC2, AFAP1, AFF4, ARHGEF12, ISLR2, GRIN3A, PANK3, FNBP1L, KALRN, CACNA1H, RBFOX2, ADGRL3, DUSP4, PCDHA6, NSG2, G3BP2, ROBO1, RLIM,
PRRC2B, PAK3, ACACA, USP9X, CTNND1, CSRNP3, KIF5C, CLASP2, KIF1B, XYLT1, RP11-492C2.1, DDX17, STMN2, PLPPR3, STRN4, DCLK1, CACNA2D1, MIB1, RUFY3, ATP9A, AP2B1, NF1, MAGED4, PRPS1L1, ZDBF2,
NBEA, AFDN, RAB3B, DCHS1, RAB3C, L1CAM, ACSL4, CELF3, RP3-403A15.5, DDX6, CAPZA3, AL034550.1, SLC4A8, RAI1, TNPO1, MAP2, FRY, TMEM178B, PLXNA4, CACNA1C, PGAP1, HECTD4, SPTAN1, SYT13, UBR5,
GFPT1, SMG1, PGM2L1, EBF3, BASP1, NEO1, SEPTIN3, PBX1, TTC3, FEM1B, GPR45, PKIA, GRIN2D, BMPR2, OR7E1P, TENM3, ANKRD50, AKT3, IGLON5, GABRB3, NFAT5, GPRIN1, PARP6, XKR7, USP34,
LRFN5, AKAP6, HECW1, RAPGEF6, GTF2I, NCKAP1, MAST2, PRRT4, ARHGAP35, ANK2, CLSTN2, MAP6, SBK1, ADAMTS10, TRIM67, ROBO2, UBQLN1, CLASP1, AFF2, GRIN2B, HECTD1, MYO5A, OCRL, PTPRD, FOCAD,
ATP2C1, CUL9, ERCC8, PDE4D, PCNX1, TUBB2B, MAGED4B, TRIP12, TMEM35A, NUTM2D, ZCCHC12, BIRC6, SLITRK1, ZMIZ1, MMP15, BRAF, OTOGL, ITGA9, NAV2, DPYSL5, RAPH1, USP32, AGRN, TCF20, TAOK1,
TTN, DBN1, SBF1P1, SMPD3, KIAA1549, MATR3, NREP, RGMB, WASH5P, RPS3AP24, ZKSCAN8, TNIK, SCAF8, RTN4, MYCBP2, CACNA1B, VAT1, AMBRA1, NSG1, DCHS2, MAB21L1, BAG6, CACNG4, MGAT5, DACT1,
CAMSAP2, SYT4, EXOC7, TET3, PICALM, FAM169A, PTP4A1, ARIH1, DMXL2, ZMYM2, MTUS2, ARHGAP21, FAM199X, RIMBP2, WDR82, PCLO, UBA1, EPHA5, ZNF445, NRXN1, CAMSAP3, RP4-635A23.4, PAFAH1B1, KCNS2, PJA2,
SPTBN1, TSSK5P, RP11-797H7.1, SLC8A3, KMT2D, RP11-250H24.2, IPO7, CLTC, ANK3, MEIS3, TMEM132D, EPS15, DCC, ATRN, UBR3, TCAF1, SHPRH, TSPAN13, PODXL2, MED13L, CARMIL3, FBXO30, CRACD, TMOD2, ARL5B,
HSPA13, C1QL4, KCNH5, ELAVL2, KLHL11, SACS, GTF2IP4, SESTD1, PTPRO, SCRT2, YWHAQ, HUWE1, SGIP1, KIF26A, SHANK2, AJAP1, CASTOR2, VGF, FMN1, CERS6, CASK, CHL1, SLC38A1, MPRIP, DAPK1,
YWHAG, CACNA1E, MAGI2, SYN3, GRM7, PRKAR1A, RALGAPB, FLRT2, DGKI, MACF1, CHD6, BIVM-ERCC5, LRP8, TMPPE, GBF1, ATCAY, UNC79, INPP4A, RPRM, SCN3B, EEF2, WDR86, MATCAP1, ASXL3, PLCG2
